Compound: PD196376
Species: Homo sapiens
Database: Probes & Drugs

Targets (7):
- GRIN1 (glutamate ionotropic receptor NMDA type subunit 1): biochemical pActivity 4.0
- GRIN2A (glutamate ionotropic receptor NMDA type subunit 2A): biochemical pActivity 4.0
- GRIN2B (glutamate ionotropic receptor NMDA type subunit 2B): biochemical pActivity 4.0
- GRIN2C (glutamate ionotropic receptor NMDA type subunit 2C): biochemical pActivity 4.0
- GRIN2D (glutamate ionotropic receptor NMDA type subunit 2D): biochemical pActivity 4.0
- GRIN3A (glutamate ionotropic receptor NMDA type subunit 3A): biochemical pActivity 4.0
- GRIN3B (glutamate ionotropic receptor NMDA type subunit 3B): biochemical pActivity 4.0
